microRNA set: FIZ1
Species: Homo sapiens
Database: miEAA, miRTarBase mature

microRNAs (13):
- hsa-miR-6739-5p
- hsa-miR-6783-5p
- hsa-miR-335-5p
- hsa-miR-484
- hsa-miR-3065-3p
- hsa-miR-27a-3p
- hsa-miR-3153
- hsa-miR-130b-5p
- hsa-miR-383-3p
- hsa-miR-4291
- hsa-miR-6716-5p
- hsa-miR-186-5p
- hsa-miR-6733-5p
